Organism: Homo sapiens
Source: miEAA, GO Annotations indirect mature

microRNAs (96):
- hsa-miR-7977
- hsa-miR-122-5p
- hsa-miR-505-3p
- hsa-miR-485-3p
- hsa-miR-298
- hsa-miR-577
- hsa-miR-3137
- hsa-miR-192-5p
- hsa-miR-375-3p
- hsa-miR-6770-5p
- hsa-miR-4781-3p
- hsa-miR-4701-5p
- hsa-miR-597-5p
- hsa-miR-8055
- hsa-miR-7974
- hsa-miR-588
- hsa-miR-205-5p
- hsa-miR-3929
- hsa-miR-4284
- hsa-miR-548s
- hsa-miR-592
- hsa-miR-484
- hsa-miR-4435
- hsa-miR-483-5p
- hsa-miR-129-5p
- hsa-miR-4423-5p
- hsa-miR-6822-3p
- hsa-miR-1303
- hsa-miR-504-3p
- hsa-miR-8057
- hsa-miR-7106-3p
- hsa-miR-4493
- hsa-miR-3650
- hsa-miR-215-5p
- hsa-miR-582-3p
- hsa-miR-4755-3p
- hsa-miR-4649-3p
- hsa-miR-186-5p
- hsa-miR-1267
- hsa-miR-6126
- hsa-miR-3187-3p
- hsa-miR-580-3p
- hsa-miR-4746-3p
- hsa-miR-7113-3p
- hsa-miR-20b-3p
- hsa-miR-365b-3p
- hsa-miR-4716-5p
- hsa-miR-335-5p
- hsa-miR-6812-3p
- hsa-miR-6501-5p
- hsa-miR-6847-3p
- hsa-miR-583
- hsa-miR-4466
- hsa-miR-218-5p
- hsa-miR-4790-3p
- hsa-miR-4695-3p
- hsa-miR-675-5p
- hsa-miR-1253
- hsa-miR-6514-3p
- hsa-miR-214-5p
- hsa-miR-6832-5p
- hsa-miR-451b
- hsa-miR-6752-3p
- hsa-miR-605-3p
- hsa-miR-143-5p
- hsa-miR-6511a-5p
- hsa-miR-1910-3p
- hsa-miR-582-5p
- hsa-miR-365a-3p
- hsa-miR-6811-3p
- hsa-miR-1276
- hsa-miR-877-3p
- hsa-miR-5698
- hsa-miR-4687-3p
- hsa-miR-6867-5p
- hsa-miR-183-5p
- hsa-miR-4294
- hsa-miR-181a-5p
- hsa-miR-367-5p
- hsa-miR-744-3p
- hsa-miR-27a-3p
- hsa-miR-197-3p
- hsa-miR-3935
- hsa-miR-193b-5p
- hsa-miR-1257
- hsa-miR-4311
- hsa-miR-4766-5p
- hsa-miR-4478
- hsa-miR-1827
- hsa-miR-383-3p
- hsa-miR-24-3p
- hsa-miR-411-5p
- hsa-miR-26b-5p
- hsa-miR-760
- hsa-miR-1-3p
- hsa-miR-29b-1-5p

microRNA set: regulation of protein kinase A signaling (GO:0010738)
